Organism: Candidozyma auris
Source: Gene Ontology annotations
Aspect: cellular component
Evidence codes: IEA electronic annotation

Genes annotated directly (1):
- B9J08_003387: located in, IEA

GO term: nuclear microtubule
Any microtubule in the nucleus of a cell.
Identifier: GO:0005880
Parent terms: is a microtubule; part of nucleus
